Organism: Homo sapiens
Source: miEAA, miRPathDB GO Biological process mature

microRNAs (1):
hsa-miR-23a-3p

microRNA set: striated muscle atrophy
